mitochondrial calcium ion homeostasis
Bos taurus, Gene Ontology annotations

Any process involved in the maintenance of an internal steady state of calcium ions within the cytoplasm of a cell or between mitochondria and their surroundings.

Identifier: GO:0051560
Synonyms: calcium ion homeostasis in mitochondria; calcium ion homeostasis in mitochondrion; mitochondrial calcium ion concentration regulation; regulation of calcium ion concentration in mitochondria; regulation of calcium ion concentration in mitochondrion; regulation of mitochondrial calcium ion concentration
Parent terms: is a intracellular calcium ion homeostasis
Child terms with annotated genes: positive regulation of mitochondrial calcium ion concentration (4); negative regulation of mitochondrial calcium ion concentration (2)
Aspect: biological process
Evidence codes: IBA biological aspect of ancestor; IEA electronic annotation; ISS sequence or structural similarity

Genes annotated directly (11):
- AFG3L2 (AFG3 like matrix AAA peptidase subunit 2): involved in, ISS
- ANXA6 (annexin A6): involved in, IBA
- LETM1 (leucine zipper and EF-hand containing transmembrane protein 1): involved in, IEA; ISS
- MAIP1 (matrix AAA peptidase interacting protein 1): involved in, ISS; IEA
- MCU (mitochondrial calcium uniporter): involved in, IEA
- MCUB (mitochondrial calcium uniporter dominant negative subunit beta): involved in, IEA
- MICU1 (mitochondrial calcium uptake 1): involved in, ISS; IBA
- MICU3 (mitochondrial calcium uptake family member 3): involved in, IBA
- PDZD8 (PDZ domain containing 8): involved in, IEA; IBA
- SLC8A3 (solute carrier family 8 member A3): involved in, IEA
- SMDT1 (single-pass membrane protein with aspartate rich tail 1): involved in, IEA; ISS; IBA

Further genes annotated to more specific terms (3):
- FATE1 (fetal and adult testis expressed 1)
- MCUR1 (mitochondrial calcium uniporter regulator 1)
- TGM2 (transglutaminase 2)
